mitogen-activated protein kinase binding
Homo sapiens, miEAA, miRPathDB GO Molecular function mature

microRNAs (5):
hsa-miR-138-5p, hsa-miR-29a-3p, hsa-miR-200c-3p, hsa-miR-29c-3p, hsa-miR-668-3p
